# magnesium ion homeostasis

Organism: Gallus gallus
Source: Gene Ontology annotations
Aspect: biological process
Evidence codes: IBA biological aspect of ancestor; IEA electronic annotation

Any process involved in the maintenance of an internal steady state of magnesium ions within an organism or cell.

Genes annotated directly (2):
- CNNM4 (cyclin and CBS domain divalent metal cation transport mediator 4): involved in, IEA; IBA
- CNNM2 (cyclin and CBS domain divalent metal cation transport mediator 2): involved in, IEA; IBA

Genes annotated directly: involved in, IEA (4):
A0A8V0YTP2, CNNM1, KCNA1, PTH

Further genes annotated to more specific terms (2):
- SLC41A1 (solute carrier family 41 member 1)
- TMEM94 (transmembrane protein 94)

Identifier: GO:0010960
Parent terms: is a monoatomic cation homeostasis; is a inorganic ion homeostasis
Child terms with annotated genes: intracellular magnesium ion homeostasis (3)
